Gene set: Secondary Alcohol Metabolic Process (GO:1902652)
Species: Homo sapiens
Database: Enrichr library GO Biological Process 2026
Set type: genes annotated to a Gene Ontology biological process
Resource: http://www.geneontology.org/

Genes (54):
ABCA1, ABCA5, ABCG1, ANGPTL3, APOA1, APOA4, APOA5, APOB, APOE, APOF, APOL2, CES1, CETP, CH25H, CLN6, CLN8, CYP11A1, CYP11B1, CYP11B2, CYP27A1, EBP, FDX1, GBA1, GBA2, HDLBP,
IDH1, IDH2, IDH3A, IDH3B, IDH3G, IL4, INSIG1, INSIG2, LCAT, LDLRAP1, MBTPS2, NR0B2, NSDHL, OSBPL1A, OSBPL5, PIP4P1, PPARD, SCAP, SOAT1, SOAT2, SREBF1, SREBF2, STARD3, SULT1C3, SULT2A1,
SULT2B1, TSKU, UGT1A3, UGT1A4
